MP_CONGESTIVE_HEART_FAILURE
Mus musculus, MSigDB 2026.2.Mm, Mammalian Phenotype Ontology

cardiac output is insufficient to supply blood throughout the body, resulting in the accumulation of fluid in the lungs and other body tissues; it is related mainly to salt and water retention in the tissues rather than directly to reduced blood flow; blood pools in the veins (vascular congestion) because the heart does not pump efficiently enough to allow it to return

Exact source: MP:0006138

Members (62):
Ace2, Adipoq, Aldh2, Atp2a2, Atpaf1, Cacna1c, Cap2, Casz1, Cav1, Csrp3, Des, Dnm1l, E2f3, Egln1, Epas1, Epha3, Fkbp1a, Gyg1, Hand2, Hey2, Hpgd, Hspb7, Idua, Igf2r, Kdr,
Klf3, Lmna, Lmod2, Map3k1, Mb, Med30, Mgrn1, Mir22, Mrtfb, Mycn, Myh10, Myh7, Myl2, Mylk3, Npr1, Pax3, Pcnt, Pdgfb, Pnpla2, Ppargc1a, Ppp1r13l, Ppp3r1, Ptger4, Rb1cc1, Rxra,
Scn5a, Sox9, Tcap, Terc, Tfap2b, Timp3, Tll1, Tnni3, Trex1, Ube4b, Xiap, Zfpm2
